Organism: Homo sapiens
Source: LncTarD

Positively regulated targets (3):
- SLC2A1 (solute carrier family 2 member 1): Malignant glioma, ceRNA(miR-152-3p), cell proliferation(+);cell migration(+);cell invasion(+);cell growth(+);glycolysis(+); PMID 31492194
- SOX9 (SRY-box transcription factor 9): Glioma, ceRNA(miR-138-5p), cell proliferation(+);cell cycle(+);apoptosis process(-);chemoresistance(-);tumor growth(-);; PMID 31713817
- TAFAZZIN (tafazzin, phospholipid-lysophospholipid transacylase): Colorectal cancer, ceRNA(miR-1910-3p), cancer progression(+);prognosis(+); PMID 29729381

Negatively regulated targets (1):
- S100A10 (S100 calcium binding protein A10): Hepatocellular carcinoma, ceRNA(miR-320), cell proliferation(+);cell metastasis(+);apoptosis process(-);; PMID 32128852

Regulator (lncRNA or gene): LINC00174 (long independently transcribed non-coding RNA 174)
